Factor: Acf (ATP-dependent chromatin assembly factor large subunit)
Species: Drosophila melanogaster
Database: ChIP-Atlas target genes
Method: ChIP-seq peaks within 1 kb of the transcription start site, averaged over public experiments; at most 1,000 genes are listed

Genes ranked by mean peak score (1000):
ORY, TER94, Sar1, THADA, Hers, Galphai, Su(dx), lectin-22C, Vha55, Snx3, CG6621, CG17746, fs(1)N, DAAM, Ubc6, CG42340, CG3918, pan, Abl, RpL23A, Dlg5, CG4970, CG11050, Socs36E, CG17681,
CG9175, SNF4Agamma, RpS28a, Mgat2, Axn, CG6966, dco, tko, CSN6, RpS29, Atox1, Tlk, Rala, Socs16D, CG31021, CG2246, DPCoAC, CG5180, Rpp20, COX6B, CG33932, CG18809, Sirup, CG7227, Lk6,
CG7692, wake, loco, CrebB, unc-5, mys, fs(1)h, bcd, Srrm1, CG33170, CG33169, N, Lac, CG3847, Pomp, RpL41, NaCP60E, hppy, csw, CG2059, CG1677, RpL7, Ripalpha, Tis11, trbd,
Drp1, dmt, RpL30, RYBP, sgll, CG2993, CG42446, CG17931, bel, CG12236, G9a, CG3038, lectin-28C, CG13949, cnn, Unc-76, CG16903, Uch-L5, Jarid2, CG2924, Mpcp2, CG43246, tun, CG8249, CG32107,
Golgin97, Set2, CG1998, smg, CG5087, CG11964, eIF3d1, CG42788, Ufd1, NaPi-III, PolI, cib, CG8611, Hrs, Hr39, CG9902, CG3548, ATPsynF, Tpst, CG46311, smo, CG17078, r-l, dmrt93B, RFeSP,
inc, CG14795, CycA, Snx27, jumu, Pgi, lin, esc, CG14535, Rab26, Pc, Galk, CG5068, Fibp, Deaf1, CG2017, BTBD9, Atg8a, CG8089, CG7544, hpo, CG15120, RpL17, ush, RpL34b,
CG8132, PhKgamma, lace, Nf-YB, CG10462, Fancm, T48, ro, p47, mad2, beta-PheRS, cyst, Zmynd8, CG2790, CG12851, TfIIA-S, Pli, CG31041, alph, CG6073, jar, CG3626, CG31626, Mat1, Mapmodulin,
Rtnl1, LeuRS-m, Dhc64C, CG4612, Brca2, Rubicon, stl, CycB, RhoBTB, Ide, Taf1, LanB2, RhoU, Naxe, CG4293, Appl, eIF4G2, CG33111, Sgt1, Tfb5, CG31917, CG7655, alt, CG5273, c12.2,
c12.1, Rabex-5, RhoGAP19D, CG1812, sowah, pkaap, crp, jagn, Tsp39D, Mms19, Kat60, l(3)psg2, Caf1-180, CG5674, Chchd3, pbl, CG9630, CG8281, CheB93b, Snp, spag, DnaJ-60, CG42568, Uba1, CG9107,
AdipoR, aqz, Svil, CG8950, Mov10, Gug, GstS1, CG6983, GILT2, pre-mod(mdg4)-O, pre-mod(mdg4)-N, pre-mod(mdg4)-AA, Usp10, CG13560, Jasper, Hacd2, CG15528, Eaf, LysRS, Hecw, PpV, RpL3, CG6693, Ltn1, CG9300,
Capr, CG10600, Top2, CG10026, Hml, mib1, CG42806, UQCR-Q, Tsp42Ee, Tsp42Ed, Ets97D, MED25, Hs6st, CG34130, CG3407, CG42354, Prosbeta5, dgo, robo1, egl, Wdr62, Gga, l(3)73Ah, Usp16-45, spoon,
Pof, CG4806, CG33228, Abd-B, Pde11, CG15160, step, CG1416, htk, Mnn1, nudE, CG6707, CG46387, Non1, l(2)k10201, nrv2, pds5, Mppe, CG3662, CG32163, dikar, Pop1, Nelf-A, Mlc-c, CG3337,
Mcm7, eas, Mfe2, jvl, mRpL22, if, Spt7, CG15814, Sxl, D19B, CG43293, CG9171, nanos, CG11779, CG15362, CG15356, shtd, CG6299, CG6294, InR, px, CG11362, CG34033, CG1648, Iswi,
CG33672, Mvk, CG3764, Frl, CG13484, unc-119, ATPsynB, mIF2, CG31637, IFT52, COX5B, RpL23, kuk, Keap1, CG13531, eff, Uba5, fzy, cni, Or9a, Neb-cGP, AGO1, CG43711, sba, CG31141,
CG13896, ey, raskol, mus301, Setx, p24-1, PolA1, Zdhhc8, BCL7-like, SNRPG, mthl1, spg, Apc, RpL22, RpS15, Dok, CG4927, Atg5, prd1, HisCl1, Unc-115a, fl(2)d, CG13339, polo, Tak1,
Ilk, Trmt112, RpL37-1, Not1, Nt5c, fal, CG8173, CkIIbeta, dod, Sec61alpha, Daxx, p23, CG31729, Pex19, LPCAT, RpL36, Mybbp1A, CG3556, CG13096, SCCRO3, Sans, wkd, slmo, IPIP, Cks30A,
cic, CG34179, CG5114, lds, CG10445, Ptpmeg2, Moe, vas, TfIIS, solo, CG10171, CG34117, MCU, Trc8, Polr2H, CG11247, RpL19, CG3776, Lrr47, Fatp1, RhoGAP54D, icln, Ziz, Idh3b, prage,
Adar, Galphaq, CG45086, NFAT, CG2691, TAF1C-like, MESK2, mRpL53, CG33155, Roc2, Buffy, CG10098, Alh, mRpL13, CG10602, Rop, Ras64B, pod1, C3G, dachs, CheA29a, CG12054, ATPsynC, HisRS, CG6470,
Bx, Usp32, Rab8, RpS30, Gbeta76C, CG8765, Pglym78, CG11882, Epg5, Ctr1B, Coq2, Obp28a, SelT, CG18661, alien, Try29F, Klp98A, Pits, CG4364, RhoGEF3, Pvr, Tbc1d15-17, CG11617, g, ric8a,
trx, CG31875, CG8675, CG8834, CG8520, wap, Usp2, regucalcin, CG1492, Rab2, Mob4, Akt, agt, shot, Rfx, CG4502, FucT6, mRpS16, cg, Rab14, l(2)34Fd, TfIIEalpha, PolA2, CG6791, CG31064,
Fmr1, nod, SmydA-3, porin, PTP-ER, mahj, jigr1, CG14903, gudu, CG5149, Arms, Meltrin, CG9752, CG13917, yrt, Ugt316A1, Sfxn2, tank, Mhcl, CG12194, sli, pita, nemy, Gpdh1, slmb,
CG5793, RpS23, Rpn10, Dd, CG1486, Pi3K68D, Fsn, Dp, Tm1, DCTN3-p24, RpS6, bys, goe, CG3638, modSP, CG6420, CG17141, CG14244, Atpalpha, CG6023, CG31122, CG10232, chif, Etf-QO, Mbs,
Diap1, Sfp26Ad, nxf4, mld, CtsB, amrt, Men-b, CG6051, Prosalpha5, zpg, Rexo5, CG4627, AQP, CG3358, tant, Jon65Ai, DUBAI, CG8927, RpL11, Taf4, ND-B18, hiw, Pi4KIIIalpha, brv3, Hsdl2,
Cpes, CG5569, Tmem18, Top1, CkIalpha, cal1, RabGGTa, EDTP, CG3008, Cf2, snRNP-U1-C, gukh, CG8064, CG14312, RpS15Aa, CG15747, tgo, frtz, CG9018, ACXD, Nf-YA, Srg3, Bet3, pr, neb,
CG7987, Nopp140, CG7148, QIL1, RN-tre, mam, CG2519, CG44094, chico, Spn88Eb, Mau2, Nrg, milt, Lnk, CG7546, Pop2, CG6928, stwl, Tim17b1, CG8892, CG34126, Pdk, Serinc, fax, nej,
CG14414, CG12986, CG17249, Bro, msl-1, CG10336, lute, SRPK, dup, mRpL47, Kdm3, Ero1L, CG8176, Dpm3, Ssdp, CG7985, CG13430, BORCS7, Cyfip, Fkbp39, RtGEF, La, Strip, Gtpx, Mtmr6,
fy, emb, Pop4, nmo, unc, CG15445, Ogdh, SCaMC, U4-U6-60K, CG7564, CG3631, Polr2F, CG11030, Su(H), CIAPIN1, NAT1, PIG-Wb, Gk2, ec, CG3808, CG43121, klar, how, CG3919, Uck,
CG34290, Rhau, dia, mtd, Ndf, Su(var)2-HP2, Sec61beta, hay, CG42536, CG42535, CG34001, CG15025, mtTFB1, CG11658, Ccdc56, kra, tej, PAN3, CG32486, SecS, Aps, Rpn6, ave, Spec2, RpL13A,
Dph4, Tsp96F, SppL, CG14561, Zn72D, Rim2, Grip91, mRpL27, CG15435, Tango5, CG18528, c11.1, CG5510, Sf3a1, Irc, eIF4E1, unk, Syx17, Dis3, Rrp5, CG10565, Fib, CG3085, pico, Nup205,
SREBP, Gyc76C, CG42637, CG43659, Art7, CG12617, CG6428, scra, CG1360, CG31279, rdgBbeta, E(Pc), Nuak, Claspin, bun, PDCD-5, MED10, Hsc20, Cul1, CG12159, bbc, CG7029, CG9304, spn-B, ATPsynE,
Afti, SoYb, mtSSB, CG3009, smash, AGO2, Smyd4-4, SkpB, CG13501, Rca1, bark, Rab39, Pdp, CG10864, cpo, Tgi, Abp1, CycT, Slu7, Pkc98E, Sap47, rux, MCTS1, simj, ome,
CG6418, Blos4, Ulp1, rgr, Lnpk, CG5913, sktl, E2f1, ecd, CG8861, CG13806, CG13306, Vamp7, Sting, Sap-r, Ndc80, BthD, SkpA, Hmt4-20, Jra, Rcd-1, e(y)3, CG13625, Usp12-46, rumi,
kis, fwd, toc, Khc-73, sra, Bin1, CG34253, Hydr1, Hakai, CG18659, CG2082, Kap3, CG34348, CG42724, CG10286, CASK, P5cr-2, CG5823, CG9875, CG3500, Fkbp59, RpS11, mnb, CG6788, RpL37A,
CG31457, Git, Elp2, Dyb, cindr, betaCOP, sp3, alphaSnap, svr, Dronc, cno, CG6685, promL, Rpt4, Rpn1, Rilpl, mldr, CG6040, Spn, Brr2, CG10516, CG4853, Nup62, CG7997, Rint1,
RhoGEF4, Orc1, Axs, Pp1-87B, NANS, Orc4, MFS3, CG12849, COX7AL2, CG10874, CG43066, CG9344, Rpt6, cuff, CG13185, SLIRP2, Mkk4, TTLL4A, Eip63E, CG31516, aux, RecQ4, CG7156, 14-3-3epsilon, e(r),
CG34199, CG16868, RpL32, CG7943, Rho1, OstDelta, CG8414, CG14488, Fas1, Ccdc114, CG8306, velo, CG43658, Hnf4, CG31798, CG17544, CG33502, CG32857, CG32500, CG18011, dre4, chm, RpS21, Cul5, Bicra,
cyp33, CG34194, CG6479, Ns1, mRpS11, SmE, CG34132, wgn, ACOX1, Mgat1, CG43308, pre-mod(mdg4)-Y, pre-mod(mdg4)-X, pre-mod(mdg4)-W, pre-mod(mdg4)-V, pre-mod(mdg4)-U, pre-mod(mdg4)-E, pre-mod(mdg4)-C, pre-mod(mdg4)-AE, pre-mod(mdg4)-AD, pre-mod(mdg4)-AB, CG5199, mRpL10, RpL35, Rab18,
Art4, RpS16, CG4294, Pka-C1, hoip, ND-B14.5B, Spc25, grsm, dmpd, roh, eIF2Bdelta, Sbds, cnc, Pus1, bon, FAM21, CG11180, fs(1)Yb, CG2701, su(w[a]), Dgp-1, Crtc, Vha16-1, imd, Dp1,
Sps1, conv, VhaAC45, Gnptab, Scsalpha1, CG43693, Ric, Asph, CG3104, CG30414, Trf4-1, Itpr, CG1354, CG12112, Dpit47, CG10949, Arpc2, Adf1, Asator, Pino, Ncoa6, cype, scrib, wts, dj-1beta,
sw, CG9030, CG31909, stx, ras, Rs1, RagC-D, pzg, CG12974, Idh3a, CoRest, bam, S, Ube4B, Cbl, ast, rdgA, beat-Ia, vimar, CG30156, CG17002, Ocrl, eIF2Bepsilon, Cpsf160, Asx
